GO term: mitotic DNA-templated DNA replication
Species: Gallus gallus
Database: Gene Ontology annotations
Description: A DNA replication process that uses parental DNA as a template for the DNA-dependent DNA polymerases that synthesize the new strands during the mitotic cell cycle.
Identifier: GO:1990506
Synonyms: mitotic DNA-dependent DNA replication
Parent terms: is a mitotic DNA replication
Aspect: biological process
Evidence codes: IEA electronic annotation

Genes annotated directly (1):
- RECQL5 (RecQ like helicase 5): involved in, IEA
